Organism: Danio rerio
Source: Alliance of Genome Resources disease annotations
Evidence codes: IEA electronic annotation; TAS traceable author statement

Associated genes (6):
- srp54 (signal recognition particle 54): implicated, TAS PMID:28972538
- rpl3 (ribosomal protein L3): implicated, TAS (hi2437Tg) PMID:22872088
- sbds (SBDS ribosome maturation factor): implicated, TAS PMID:18356737; TAS PMID:22872088 | implicated via orthology, IEA based on SBDS (Hsa), SDO1 (Sce), Sbds (Dme), Sbds (Mmu); IEA based on SBDS (Hsa)
- efl1 (elongation factor like GTPase 1): implicated via orthology, IEA based on EFL1 (Hsa)
- eif6 (eukaryotic translation initiation factor 6): implicated via orthology, IEA based on TIF6 (Sce)
- pes1 (pescadillo ribosomal biogenesis factor 1): implicated, TAS (hi2Tg) PMID:22872088

Disease: Shwachman-Diamond syndrome
A syndrome characterized by exocrine pancreatic insufficiency, bone marrow failure and skeletal abnormalities.
Identifier: DOID:0060479
Synonyms: congenital lipomatosis of pancreas; metaphyseal chondrodysplasia, Shwachman type; pancreatic insufficiency and bone marrow dysfunction; SDS; SDS1; Shwachman-Bodian-Diamond syndrome
Parent terms: is a metaphyseal dysplasia; is a exocrine pancreatic insufficiency; is a lipomatosis; is a Congenital Bone Marrow Failure Syndromes
